Organism: Mus musculus
Source: Enrichr library Allen Brain Atlas
Set type: genes expressed above or below the brain average in a brain structure
Resource: http://www.brain-map.org/

Up-regulated or higher (301):
Aatf, Abhd8, Aco1, Acsf3, Adam10, Adgrf4, Adh4, Agbl3, Ahctf1, Aipl1, Aldh1a3, Aldh3a1, Aldob, Alpk3, Angptl3, Aqp8, Arhgap1, Arid5a, Armc10, Asb15, Atg2b, Atg5, Atl1, Atp5mc1, Atp9a,
Bard1, Bbs1, Blvrb, Bola1, Bpi, Bpifa1, Bpifa2, Btn2a2, C15ORF40, C17ORF80, C17ORF89, C19ORF10, C1d, C1ORF52, C1qtnf6, C9ORF131, C9ORF171, Cacna1b, Calhm6, Capn5, Ccbe1, Ccdc116, Ccdc66, Cdh5, Cdk2ap2,
Cdkn2b, Cdyl2, Cfp, Cggbp1, Chd1, Chrna1, Chrna9, Chsy3, Ciao2a, Clcn1, Cldn9, Clec4a2, Clnk, Cog3, Copz1, Csn2, Csnk1g1, Cspp1, Cst6, Dcst1, Dcx, Ddx18, Ddx3y, Ddx50, Decr2,
Dedd, Dhx16, Dhx57, Dnmt3l, Dok3, Dtna, Dync2li1, Dytn, E4f1, Ebi3, Echdc2, Egr2, Eif2s2, Endog, Entpd8, Epcam, Fbrsl1, Fbxl12, Fbxl7, Fer1l5, Fgfbp1, Fhod3, Figla, Frem2, Gadd45g,
Galnt7, Gatc, Gfra2, Gipc1, Gk5, Glt8d2, Gml, Gnl1, Gon4l, Gpat4, Gpr141, Gpr19, Grk5, Gspt2, Guf1, Hadh, Hey1, Higd1c, Hpgd, Hpse2, Hspbp1, Ifrd1, Ift54, Il10, Il1rn,
Ints8, Ipo5, Iqce, Irak1bp1, Jmjd1c, Kcnb2, Kcng2, Kcng3, Kcnq1, Kdm5c, Khsrp, KIAA0040, KIAA2026, KIF4A, Klhl32, Krt75, Lactb2, Loxl4, Lpar3, Lrig3, Lrp4, Lrrc19, Lrrc30, Lrrk1, Ltk,
Ly6d, Mamstr, Mbd3l1, Mbip, Mcph1, Mea1, Mrps34, Mtf2, Muc15, Musk, Myot, Mzf1, Nagk, Nbeal2, Neil2, Neu1, Neurog2, Nfkb2, Nfxl1, Nhlh1, Nhlrc3, Nhp2, Nipa2, Nlgn1, Nol4,
Nos3, Nrtn, Nubpl, Nudt16, Nup205, Nup210l, Obi1, Ogfod2, Or4q3, Or51i2, Or52i2, Ormdl1, Otop2, Oxa1l, Palmd, Pax7, Pde4b, Pdgfc, Phyh, Pip5k1a, Pkd2l2, Pkmyt1, Pld4, Plpp7, Pm20d2,
Pmm1, Pmpca, Polr1d, Polr1h, Polr2k, Pou2f2, Ppcdc, Ppm1g, Ppp1r35, Ppp3r2, Prdm15, Psmb6, Ptpn1, Ptprh, R3hdml, Rab20, Rapsn, Rbm45, Rest, Rfx1, Rgmb, Rnase9, Rnf114, Zfp36, Rnf186,
Rnf20, Rorc, Ryr3, Sbno1, Scgb3a1, Sec11a, Sec61b, Selp, Septin9, Serinc4, Serpina11, Serpina12, Setd5, Slc12a1, Slc22a2, Slc22a6, Slc35f5, Slc3a2, Slc67a1, SLCO1A2, Smarca4, Smndc1, Smpx, Smyd3, Spaca7,
Spata25, Spg7, Spock1, Sqle, Srsf10, Stx7, Susd4, Susd5, Tbk1, Tctn2, Tdrd6, Tekt3, Tes, Tesk1, Tfam, Tfr2, Tmem240, Tmem64, Tnnc1, Tpd52, Treml1, Trim10, Ube2e3, Ube2o, Ube4a,
Ugt2a2, Ulk3, Usp14, Usp37, Usp47, Utp15, Uxt, Vps4b, Wdr17, Wdr26, Wdr48, Wdr83, Wnt7a, Wwp2, Xcl1, Zfp36l2, Zfp516, Zfp639, Zfp786, Zkscan14, Zmym6, Zmynd15, ZNF251, ZNF565, ZNF839,
Zscan21

Down-regulated or lower (300):
Spice1, Dnm3, Txnl4a, Cox6b2, Slc7a10, Sncg, Tanc1, Aldh1l1, St8sia6, Pdcd2, Irf6, Pkp1, Atxn2l, Ifng, Park7, Mrpl39, Il33, Dele1, Map3k6, Aig1, Pacs2, Retreg1, Sun2, Osmr, Tbrg4,
Map3k8, Rbms3, Tsfm, Kif1a, Galm, Frmd4b, Lynx1, Slc17a6, Tank, Pramel13, Abhd4, Pdcl3, Gprc5b, Rabl2, Cplx1, Dexi, Chdh, Rgs3, Phgdh, Rab27a, Slc45a3, Map2k6, Shkbp1, Rnf185, Kcnn3,
Mtrr, Evi2a, Pctp, Bbs10, Pola1, Ubp1, Zng1, Elovl5, Mrgprf, Calml4, Unc5b, Plekhg3, Nkpd1, Bend6, Igf2bp1, Tacr3, Hps3, Phactr2, Dcaf10, Stard9, Pdlim2, Lama1, Zbtb20, Gsto1, Ca2,
Cryab, Mtmr2, Fgfr2, Rassf1, Kcnj10, Gatm, Slc6a9, Qdpr, Nfkb1, Sema4f, Tmprss4, Adss1, Foxr2, Slc9a7, Hepacam, Pou2af1, Lig1, Btd, Blmh, Ccdc137, Mtmr10, Ttc12, Wnt10b, Abhd14b, Gltp,
Adipor2, Slc25a24, Sik3, Ttll3, Copb1, Pik3c2b, Mapkapk5, Fam199x, Mog, Pdk3, Sem1, Kirrel1, Igsf10, C11ORF53, Slc7a6, Mag, Tspan2, Mex3a, Dcn, Bcl2l14, Hmgcs2, Trim59, Ccdc8, Pld5, Pomc,
Itpripl1, Mtus1, Cyp1a2, Cldn11, Fnbp1, Letm2, C4ORF29, Arrdc3, Aga, Ccpg1, Klb, Nrsn2, Fbxo44, Lamb2, Sox10, Aimp2, Abhd3, Chrm2, Gckr, Dbi, Osbpl6, Fkbp14, Steap4, Kazn, Kctd5,
Rab30, Aurkb, Tmem14c, Rhbdf2, Fbln1, Fgfr3, Tuba1a, Cndp2, Endod1, Rere, Dnajc15, Wnt2b, Tubb4a, Dtx3l, Cdkn2d, Zbtb43, Dpysl4, Inpp4b, Gas2, Dnali1, Cd93, Larp4b, Ush1c, SERPINB1, Sned1,
Kcna10, Slc25a33, Sema3f, Arpc4, Hcn2, Ccdc127, Mcam, Lrrc49, Mmp15, Ndrg1, Ttyh2, Retreg2, Rhog, Lgals4, Ripk4, St8sia1, Npr2, Rps24, Pla2g7, Psmd10, Atp5po, Plk1, Tln2, Heyl, Pard6a,
Irag1, Otoa, Vdr, Aspa, Fam149b, Gde1, Gpatch2, Phf10, Bach1, Tcf21, Sars1, HIST1H2BI, Ogdh, Tm7sf2, Csrp1, Rgs10, Spink5, Mobp, Ccdc91, Nefh, Sema6d, Zdhhc20, Nup37, Gjc3, Cdc25a,
Mettl6, Scara5, Ddr1, Arhgef40, Fgf1, Acy1, Mastl, Cyp26b1, Myom1, Pde3a, Gfi1, Sigmar1, Rps13, Msn, Rpusd4, Zfand2a, Cox10, Crot, Wdr86, Ltb4r1, Sema6a, Atp5pf, Cct2, Pcdh9, Top3a,
Mbp, Tnnt3, P2rx5, Csrp3, Cachd1, Zfp423, Cd82, Pla2g10, Slc25a12, Tmem125, Mrps35, Rec8, Guca2b, Tmem38b, Tssk2, Drap1, Cmtm7, Mme, Myo1d, Acads, Slc4a2, Ergic2, Carhsp1, Fam111a, Orc3,
Clic6, Chst3, Myo1c, Slc12a2, Zdhhc12, Usf2, Serpina6, Slco4a1, Cmtm5, Dlk1, Cys1, Nol11, Anln, Fitm2, Usp54, Naaa, Itgb4, Crebl2, Pdcd1lg2, Padi6, B4galt4, Acsbg1, Mrps24, C14ORF37, Rbl1

Gene list: Prelimbic area, layer 1
